# response to exogenous dsRNA

Organism: Mus musculus
Source: Gene Ontology annotations
Aspect: biological process
Evidence codes: IBA biological aspect of ancestor; IDA direct assay; IEA electronic annotation; IMP mutant phenotype; ISO sequence orthology

Any process that results in a change in state or activity of a cell or an organism (in terms of movement, secretion, enzyme production, gene expression, etc.) as a result of an exogenous double-stranded RNA stimulus.

Genes annotated directly (21):
- Slc3a2 (solute carrier family 3 (activators of dibasic and neutral amino acid transport), member 2): acts upstream of or within, ISO PMID:21266579
- Stat1 (signal transducer and activator of transcription 1): acts upstream of or within, IDA (occurs in macrophage) PMID:12872135
- Rftn2 (raftlin family member 2): acts upstream of or within, IMP PMID:21266579
- Mapk1 (mitogen-activated protein kinase 1): acts upstream of or within, IDA (occurs in macrophage) PMID:12872135 | involved in, IEA
- Card9 (caspase recruitment domain family, member 9): acts upstream of or within, IMP (occurs in peritoneal macrophage) PMID:17187069
- Nod2 (nucleotide-binding oligomerization domain containing 2): acts upstream of or within, IMP (occurs in macrophage) PMID:15692051
- Irak3 (interleukin-1 receptor-associated kinase 3): involved in, IMP PMID:12150927
- Mapk3 (mitogen-activated protein kinase 3): acts upstream of or within, IDA (occurs in macrophage) PMID:12872135 | involved in, IEA
- Ifnb1 (interferon beta 1, fibroblast): acts upstream of or within, ISO PMID:21266579 | involved in, IBA
- Kcnj8 (potassium inwardly-rectifying channel, subfamily J, member 8): acts upstream of or within, IMP PMID:18026101
- Nfkbia (nuclear factor of kappa light polypeptide gene enhancer in B cells inhibitor, alpha): acts upstream of or within, IDA (occurs in macrophage) PMID:12872135
- Tlr3 (toll-like receptor 3): acts upstream of or within, IMP (occurs in macrophage) PMID:12855817; ISO PMID:21266579 | involved in, IEA
- Irf3 (interferon regulatory factor 3): acts upstream of or within, IDA (occurs in fibroblast) PMID:12855817; IDA (occurs in macrophage) PMID:12872135
- Slc22a4 (solute carrier family 22 (organic cation transporter), member 4): involved in, IEA
- Ripk2 (receptor (TNFRSF)-interacting serine-threonine kinase 2): acts upstream of or within, IMP (occurs in fibroblast) PMID:11894098
- Ddx21 (DExD box helicase 21): acts upstream of or within, IMP PMID:21703541
- Ticam1 (TIR domain containing adaptor molecule 1): acts upstream of or within, IMP (occurs in macrophage) PMID:12855817; IDA (occurs in macrophage) PMID:12872135; IMP (occurs in macrophage) PMID:12872135; IMP PMID:21703541; 1 more | involved in, IMP PMID:21703541; IEA
- Dhx36 (DEAH-box helicase 36): acts upstream of or within, IMP PMID:21703541
- Ddx1 (DEAD box helicase 1): acts upstream of or within, IMP PMID:21703541
- Rftn1 (raftlin lipid raft linker 1): acts upstream of or within, ISO PMID:21266579
- Rigi (RNA sensor RIG-I): acts upstream of or within, IMP PMID:21703541 | involved in, IEA

Genes annotated directly: involved in, IBA (20):
Ifnk Ifna9 Ifne Ifna5 Ifna1 Ifna6 Ifna7 Ifna14 Gm13276 Ifna16 Ifna12 Ifna4 Gm13275 Gm13271 Ifna15 Ifna13 Gm13283 Ifnab Ifna2 Ifna11

Further genes annotated to more specific terms (21):
- Camp (cathelicidin antimicrobial peptide)
- Cgas (cyclic GMP-AMP synthase)
- Dhx9 (DExH-box helicase 9)
- Hcfc2 (host cell factor C2)
- Ifih1 (interferon induced with helicase C domain 1)
- Mavs (mitochondrial antiviral signaling protein)
- Mul1 (mitochondrial ubiquitin ligase activator of NFKB 1)
- Oas1a (2'-5' oligoadenylate synthetase 1A)
- Oas1c (2'-5' oligoadenylate synthetase 1C)
- Oas1d (2'-5' oligoadenylate synthetase 1D)
- Oas1e (2'-5' oligoadenylate synthetase 1E)
- Oas1f (2'-5' oligoadenylate synthetase 1F)
- Oas1h (2'-5' oligoadenylate synthetase 1H)
- Oas3 (2'-5' oligoadenylate synthetase 3)
- Pqbp1 (polyglutamine binding protein 1)
- Raet1a (retinoic acid early transcript 1, alpha)
- Raet1b (retinoic acid early transcript beta)
- Raet1c (retinoic acid early transcript gamma)
- Sting1 (stimulator of interferon response cGAMP interactor 1)
- Zc3hav1 (zinc finger CCCH type, antiviral 1)
- Zcchc3 (zinc finger, CCHC domain containing 3)

Identifier: GO:0043330
Synonyms: response to exogenous double-stranded RNA
Parent terms: is a response to dsRNA
Child terms with annotated genes: cellular response to exogenous dsRNA (22); immune response involved in response to exogenous dsRNA (1)
